Organism: Homo sapiens
Source: Enrichr library lncHUB lncRNA Co-Expression
Set type: genes whose expression correlates most with the named gene across public RNA-seq samples
Resource: https://amp.pharm.mssm.edu/lnchub/

Genes (100):
- AGER (advanced glycosylation end-product specific receptor)
- ADGRF5 (adhesion G protein-coupled receptor F5)
- ARHGAP24 (Rho GTPase activating protein 24)
- TMEM52B (transmembrane protein 52B)
- C10orf67 (chromosome 10 open reading frame 67)
- SLC5A12 (solute carrier family 5 member 12)
- CLIC5 (CLIC family member 5)
- SLC4A9 (solute carrier family 4 member 9)
- CYS1 (cystin 1)
- GIMAP8 (GTPase, IMAP family member 8)
- SFTPD (surfactant protein D)
- SLC34A3 (solute carrier family 34 member 3)
- PRX (periaxin)
- WWC2 (WW and C2 domain containing 2)
- ABHD14A-ACY1 (ABHD14A-ACY1 readthrough)
- CAVIN2 (caveolae associated protein 2)
- CTXN3 (cortexin 3)
- GATM (glycine amidinotransferase)
- SLC22A8 (solute carrier family 22 member 8)
- CALB1 (calbindin 1)
- ACY1 (aminoacylase 1)
- AGMAT (agmatinase (putative))
- ARMH4 (armadillo like helical domain containing 4)
- EMCN (endomucin)
- AIF1L (allograft inflammatory factor 1 like)
- TCF21 (transcription factor 21)
- SLC7A7 (solute carrier family 7 member 7)
- PCK1 (phosphoenolpyruvate carboxykinase 1)
- COL4A4 (collagen type IV alpha 4 chain)
- SLC13A3 (solute carrier family 13 member 3)
- SLC34A1 (solute carrier family 34 member 1)
- SLC12A3 (solute carrier family 12 member 3)
- PODXL (podocalyxin like)
- PLCL1 (phospholipase C like 1 (inactive))
- FCN3 (ficolin 3)
- RNF212B (ring finger protein 212B)
- ESRRB (estrogen related receptor beta)
- MSRA (methionine sulfoxide reductase A)
- CYFIP2 (cytoplasmic FMR1 interacting protein 2)
- AQP2 (aquaporin 2)
- SLC12A1 (solute carrier family 12 member 1)
- KL (klotho)
- PRR35 (proline rich 35)
- TMEM72 (transmembrane protein 72)
- TRPV5 (transient receptor potential cation channel subfamily V member 5)
- CDH16 (cadherin 16)
- COL4A3 (collagen type IV alpha 3 chain)
- ACADM (acyl-CoA dehydrogenase medium chain)
- KCNJ1 (potassium inwardly rectifying channel subfamily J member 1)
- PTH1R (parathyroid hormone 1 receptor)
- EGF (epidermal growth factor)
- LAMP3 (lysosome associated membrane protein 3)
- EPAS1 (endothelial PAS domain protein 1)
- SFTPC (surfactant protein C)
- OVCH2 (ovochymase 2)
- CLCN5 (Cl-/H+ antiporter 5)
- SFTPA2 (surfactant protein A2)
- SYT15 (synaptotagmin 15)
- AXDND1 (axonemal dynein light chain domain containing 1)
- SLC6A4 (solute carrier family 6 member 4)
- BHMT (betaine--homocysteine S-methyltransferase)
- EMX1 (empty spiracles homeobox 1)
- XPNPEP2 (X-prolyl aminopeptidase 2)
- CLDN19 (claudin 19)
- UMOD (uromodulin)
- TMEM207 (transmembrane protein 207)
- NPHS1 (NPHS1 adhesion molecule, nephrin)
- FMO2 (flavin containing dimethylaniline monoxygenase 2)
- SLC22A13 (solute carrier family 22 member 13)
- FAM151A (family with sequence similarity 151 member A)
- HOXD8 (homeobox D8)
- NDNF (neuron derived neurotrophic factor)
- ALDH6A1 (aldehyde dehydrogenase 6 family member A1)
- ACOT11 (acyl-CoA thioesterase 11)
- NOX4 (NADPH oxidase 4)
- RTKN2 (rhotekin 2)
- PBLD (phenazine biosynthesis like protein domain containing)
- KIAA1191 (KIAA1191)
- CGNL1 (cingulin like 1)
- SLC36A2 (solute carrier family 36 member 2)
- SLC22A6 (solute carrier family 22 member 6)
- SLC22A12 (solute carrier family 22 member 12)
- MCEMP1 (mast cell expressed membrane protein 1)
- VEPH1 (ventricular zone expressed PH domain containing 1)
- TEK (TEK receptor tyrosine kinase)
- MIOX (myo-inositol oxygenase)
- SFTPA1 (surfactant protein A1)
- TMEM174 (transmembrane protein 174)
- BKGD (beta-keto-L-gulonate decarboxylase)
- PAQR5 (progestin and adipoQ receptor family member 5)
- TGFBR2 (transforming growth factor beta receptor 2)
- UGT2B7 (UDP glucuronosyltransferase family 2 member B7)
- GJA5 (gap junction protein alpha 5)
- STARD8 (StAR related lipid transfer domain containing 8)
- AGXT2 (alanine--glyoxylate aminotransferase 2)
- PEPD (peptidase D)
- CASR (calcium sensing receptor)
- NPHS2 (NPHS2 stomatin family member, podocin)
- CLCNKB (chloride voltage-gated channel Kb)
- SLC16A12 (solute carrier family 16 member 12)

Gene list: LINC00551
